Disease: acrodermatitis
Species: Rattus norvegicus
Database: Alliance of Genome Resources disease annotations
Description: A dermatitis that selectively affects the hands and feet.
Identifier: DOID:2722
Synonyms: acrodermatitides; Acrodermatitis Papulosa Infantum; Acropapulo Vesicular Syndrome; acropapulo-vesicular syndromes; childhood papular acrodermatitides; Childhood Papular Acrodermatitis
Parent terms: is a dermatitis; is a Skin Abnormalities
Child terms with annotated genes: acrodermatitis enteropathica (1)
Evidence codes: IEA electronic annotation

Associated genes (1):
- Ccl20 (C-C motif chemokine ligand 20): marker via orthology, IEA based on CCL20 (Hsa)

Further genes annotated to more specific terms (1):
Slc39a4
